Phenotype: intersegmental lymph vessel
Organism: Danio rerio
Source: ZFIN single-gene phenotypes, by affected structure or process
Aspect: zebrafish anatomy
Lymph vessel that is located between the somites.
Identifier: ZFA:0005319
Synonyms: islv
Parent terms: is a lymph vasculature

Genes whose perturbation gives this phenotype (2):
- ccbe1 (collagen and calcium binding EGF domains 1): (aplastic) ccbe1<hu3613/hu3613>; y1Tg ZDB-PUB-090319-10; (aplastic) y1Tg + MO1-ccbe1 ZDB-PUB-090319-10
- mafba (MAF bZIP transcription factor Ba): (has fewer parts of type intersegmental lymph vessel endothelial cell) mafba<uq4bh/uq4bh>; nz101Tg; y7Tg ZDB-PUB-220623-8; (absent) mafba<uq4bh/uq4bh>; nz101Tg; y7Tg ZDB-PUB-150809-5
